Organism: Mus musculus
Source: MSigDB 2026.2.Mm, GO molecular function

Members (9):
Cd160 Kir3dl1 Kir3dl2 Klrc1 Klrc2 Klrc3 Klrd1 Klrk1 Pirb

Set: GOMF_MHC_CLASS_IB_RECEPTOR_ACTIVITY
MHC class Ib receptor activity
Exact source: GO:0032394
